GO term: negative regulation of regulatory T cell differentiation
Species: Macaca mulatta
Database: Gene Ontology annotations
Description: Any process that stops, prevents, or reduces the rate of differentiation of regulatory T cells.
Identifier: GO:0045590
Synonyms: down regulation of regulatory T cell differentiation; down-regulation of regulatory T cell differentiation; downregulation of regulatory T cell differentiation; negative regulation of regulatory T lymphocyte differentiation; negative regulation of regulatory T-cell differentiation; negative regulation of regulatory T-lymphocyte differentiation
Parent terms: is a negative regulation of T cell differentiation; is a regulation of regulatory T cell differentiation
Regulates: negatively regulates regulatory T cell differentiation
Aspect: biological process
Evidence codes: IBA biological aspect of ancestor; IEA electronic annotation

Genes annotated directly (4):
- CTLA4 (cytotoxic T-lymphocyte associated protein 4): involved in, IBA; IEA
- IRF1 (interferon regulatory factor 1): involved in, IEA
- LAG3 (lymphocyte activating 3): involved in, IEA
- MDK (midkine): involved in, IEA
